A-769662
Homo sapiens, DSigDB

Evidence: kinase inhibitor profiling, MRC panel

Targets (22):
- AKT2 (AKT serine/threonine kinase 2): 11.0% of control activity at 100.00uM
- BTK (Bruton tyrosine kinase): 10.0% of control activity at 100.00uM
- CAMK1 (calcium/calmodulin dependent protein kinase I): 7.0% of control activity at 100.00uM
- DYRK3 (dual specificity tyrosine phosphorylation regulated kinase 3): 6.0% of control activity at 100.00uM
- EPHB2 (EPH receptor B2): 13.0% of control activity at 100.00uM
- ERBB4 (erb-b2 receptor tyrosine kinase 4): 8.0% of control activity at 100.00uM
- FLT1 (fms related receptor tyrosine kinase 1): 11.0% of control activity at 100.00uM
- IKBKE (inhibitor of nuclear factor kappa B kinase subunit epsilon): 12.0% of control activity at 100.00uM
- MAP3K1 (mitogen-activated protein kinase kinase kinase 1): 7.0% of control activity at 100.00uM
- MAP3K11 (mitogen-activated protein kinase kinase kinase 11): 4.0% of control activity at 100.00uM
- MAP4K2 (mitogen-activated protein kinase kinase kinase kinase 2): 14.0% of control activity at 100.00uM
- MAPKAPK3 (MAPK activated protein kinase 3): 8.0% of control activity at 100.00uM
- MAPKAPK5 (MAPK activated protein kinase 5): 15.0% of control activity at 100.00uM
- MINK1 (misshapen like kinase 1): 5.0% of control activity at 100.00uM
- NUAK1 (NUAK family kinase 1): 10.0% of control activity at 100.00uM
- PIM1 (Pim-1 proto-oncogene, serine/threonine kinase): 7.0% of control activity at 100.00uM; 5.0% of control activity at 50.00uM
- PIM3 (Pim-3 proto-oncogene, serine/threonine kinase): 7.0% of control activity at 100.00uM; 5.0% of control activity at 50.00uM
- RPS6KA1 (ribosomal protein S6 kinase A1): 12.0% of control activity at 100.00uM; 9.0% of control activity at 50.00uM
- RPS6KA3 (ribosomal protein S6 kinase A3): 13.0% of control activity at 100.00uM
- SRC (SRC proto-oncogene, non-receptor tyrosine kinase): 10.0% of control activity at 100.00uM
- STK26 (serine/threonine kinase 26): 14.0% of control activity at 100.00uM
- YES1 (YES proto-oncogene 1, Src family tyrosine kinase): 13.0% of control activity at 50.00uM
